Organism: Homo sapiens
Source: Enrichr library PhenGenI Association 2021
Set type: genes mapped to variants associated with a trait
Resource: https://www.ncbi.nlm.nih.gov/gap/phegeni

Genes (228):
ACSS3, ADGRV1, ADTRP, AGBL2, AHCYP5, AKAP8P1, AKR1B10P2, APOOP5, ARHGAP15, ARHGEF10L, ARIH2P1, BUD13, C1orf53, CACNA1E, CARD11, CBLN2, CCDC190, CCSER1, CDCA7L, CDH13, CELF4, CHADL, CIBAR1P2, CKS2, CLIC4P1,
CNTN5, COL19A1, COX8C, CPSF6, CRADD, CRHR1, CRIPTOP4, CTTNBP2, CUX2P1, DCC, DCTD, DIP2C, DMAC1P1, DND1P1, DOCK8, ECI2, EIF3FP3, ELL2P2, EMB, ENAH, EPAS1, EPHA4, F13A1, FAM204BP, FAM32DP,
FARP1, FBLN7, FCF1, FECHP1, FTLP18, GLIS3, GLRX3P2, GLULP6, GNA12, GPX1P2, GRIK3, GTSCR1, HCN1, HIPK2, HMHB1, HNRNPA1P24, HNRNPA1P47, HPSE2, HSPA9P2, HTR1B, HYI, ICA1L, ID4, IGSF11, IMP3P1,
IMPG1, JAZF1, JKAMPP1, JUNB, KCNC2, KCNE3, KCNH7, KLHL2, KRT18P46, KSR2, L3MBTL2, LARGE1, LINC00309, LINC00351, LINC00378, LINC00907, LINC01122, LINC01163, LINC01250, LINGO1, LOC100507205, LOC101928114, LOC102723834, LOC102723854, LOC401040,
LRRC27, LSM8, LYZ, MAGI1, MBD2, MFHAS1, MGMT, MICAL2, MIR1279, MIR1302-7, MIR2467, MIR3144, MIR3169, MIR3924, MIR4268, MIR4301, MIR4445, MIR4472-1, MIR4759, MIR5007, MIR548AL, MIR9-2HG, MIR924HG, MMRN1, MTCH2,
MTND5P3, MTNR1B, MYPOP, MYT1L-AS1, NALF1, NANOS2, NEDD4L, NMTRL-TAA2-1, NOVA2, NPHP1, NTN1, ORC1, PA2G4P2, PAFAH1B1, PALS2, PDCD6IP, PDE1C, PELI1, PLA2G12AP1, PLEKHA2, PLXNC1, PPIAP24, PRDM11, PRDX2, PRIMA1,
PSMC1P11, PTK2B, PTMAP8, PTPRF, PWAR1, PWWP2B, RBFOX1, RCAN2, RGS4, RMDN2, RMDN2-AS1, RNA5SP459, RPA3, RPL12P40, RPL13AP15, RPL13AP25, RPL15P15, RPL17P29, RPL17P37, RPL19P13, RPL21P50, RPL21P59, RPL23AP54, RPL26P31, RPL29P32,
RPL31P48, RPL32P9, RPL7AP28, RPL8P1, RPS15P6, RPS17P8, RPS26P8, RPS27P27, RPSAP23, RPSAP29, RSL24D1P7, RSRC2, SATB1-AS1, SBF2, SFTA1P, SHC3, SLC19A3, SLC33A1, SLC4A10, SLIT1, SMLR1, SNCA, SNCA-AS1, SORCS2, SPTLC3,
SRP9, SUDS3, SUMO2P2, SYNDIG1, TCF4, TECRP2, TLR4, TMEM163, TMEM170B, TMEM192, TMEM200A, TMPRSS5, TPT1P9, TRI-AAT8-1, TRP-CGG2-1, TRPV6, UMAD1, UOX, UQCRFS1P3, VENTXP3, VN1R11P, VN1R13P, VRK2, WDR1, YIPF5,
ZC3H8, ZFYVE9, ZWINT

Gene set: Neuroticism
